Organism: Homo sapiens
Source: ChEA3 tissue library, ovary
Content: genes co-expressed with the factor in samples of this tissue

Co-expressed genes (300):
SLC22A24, CH17-262O2.2, ZNF705CP, SPATA31A3, AC079395.1, OR6K2, KRTAP21-1, OR2L2, RP11-56P9.11, DEFB107B, OR2M4, SPATA31A1, DEFB119, OR6N2, INTS4P2, PRAMEF25, OR14I1, TRIM77BP, PRAMEF15, POTEB, OR51M1, DEFB108B, LRRC72, AC006548.19, RP11-216M21.8,
TCP11X1, OR5B2, SMR3A, GOLGA8DP, C2orf78, OR2L13, CR1L, TCP11X2, OR9G3P, CTD-2132H18.5, OR52B1P, BPIFC, RP11-632K20.2, DDX4, ZNF840P, OR2M3, OR2T1, SPDYE7P, OR4C7P, OR10J3, NF1P7, ENTHD1, CXorf51B, TRIM51CP, TRIM51G,
SLC25A31, CASP1P2, CTD-3187F8.12, ZNF733P, BMS1P15, DGAT2L6, KIR3DP1, BP-21264C1.1, OR5B17, SMG1P2, AC125634.1, OR4H12P, TRIM64DP, TRIM53CP, OR4D10, KIR3DL2, OR4K11P, RP11-163O19.10, SLC6A5, PRAMEF22, RP11-527L4.9, NXF5, SLC26A5, OR1L1, ZNF72BP,
OR2M2, CFAP141, RFX6, UGT2B24P, BTG4, UGT2B25P, UBTFL1, TRIM64C, OR10H4, TRIM77, UGT2B28, TRIM64B, PTPN20CP, DEFB104B, TARDBPP2, OR1L4, NF1P2, WDR64, TCP11X3P, TMPRSS11F, TSBP1, OR7E145P, FSHB, MYO1H, OR8H3,
OR2T7, OR4K8P, FRG2EP, ADAD1, HNRNPCL3, OR2T27, TRIM51BP, KIR3DL1, UBTFL5, SLFN14, OR4N3P, RP11-626K17.5, GUCY2F, DEFB105B, BMS1P13, RP11-368J21.3, SEMG2, TRIM49C, PRAMEF6, RP11-1396O13.14, OR10A4, GHRHR, PGLYRP3, UBTFL2, OR4B1,
OR10D3, RP11-119D9.4, TPTE2P3, OR2T2, FBXO47, SLC9B1P4, OR6C75, PLET1, SLC9B1P3, ADH5P4, OR8U1, GABRR3, OR51F2, MUSK, NHLH2, TPTE2P1, TMEM225, AP000445.2, TRIM64FP, TRIM51EP, ST13P12, ZNF847P, OR2M1P, CCDC175, OR2T4,
ERVV-1, OR1N2, GPX5, OR8K1, DEFB116, BMS1P3, TPTE2, CTD-2313N18.8, GPR139, CDH12P2, DEFB128, LALBA, AC104389.32, OR51G1, PRAMEF11, OR10J1, TRIM49B, OR4P4, RP11-114H24.2, CABS1, OR56B1, GOLGA6D, CTAGE1, RP11-72M10.2, DNASE2B,
AC004980.8, IZUMO3, ZNF285CP, DEFB104A, IL9, RHAG, MS4A18, ANKRD30BP1, ELAVL4, RPL31P57, TRIM51, CCDC63, CH17-13I23.1, ZNF705B, ACCSL, FRMD7, IL22, CSN2, OR2AK2, IFNA10, ANKFN1, OR2L5, IL36B, RGPD6, GPRC6A,
PPP1R3A, PRAMEF30P, TRIM43B, OR5AR1, OR56A5, OR4K15, SPATA31A6, RP11-163O19.16, OR10Z1, DEFB106B, PDE6C, HSF5, SLC9B1P2, AMYP1, CPO, TRIM49, PPIAL4E, OR5AZ1P, OR12D1, ZP2, PRAMEF31P, OR10K1, OR10K2, ZNG1E, SPMIP7,
CA10, OR10J4, NF1P10, IGKV2D-26, TEX28, DEFB109A, OR8B12, SLCO6A1, RP11-51L5.4, OR52I2, ZNF734P, TOX4P1, CH17-260O16.1, OR6M1, PRAMEF20, CIMIP6, KIR2DL2, SPANXN4, PNLIPRP2, MORC1, RP11-96F8.1, OR52A5, DEFB109B, TRIM53BP, OR10A5,
ADAM7, DEFB107A, OR4Q3, GJA10, TRIM49D2, ANKRD31, NPIPB9, OR5I1, OR6Y1, BMS1P9, CT47A12, OR4K1, MTCO3P23, ZNF658B, UBTFL6, UGT2B11, OR52E2, RSPO2, SPAG11A, FAM106DP, RP11-294C11.1, OR2L3, OR5AK2, PSG11, RP11-1378G18.1,
SAXO1, RP11-294C11.11, LRRC53, ANKRD20A4P, HNRNPCL2, OR5B21, CYLC1, OR56B4, OR52D1, GSTA6P, MEPE, SSU72L3, OR4C5, OR2W1, FOXD4L5, RP11-513D4.1, OR4F21, MBD3L3, OR6C4, ZNF658, UOX, OR10T2, C1orf105, POTEB2, LIPM

Transcription factor: ZNF705E (zinc finger protein 705E, pseudogene)
